sphingolipid metabolic process (GO:0006665)
Drosophila melanogaster, FlyEnrichr library GO Biological Process 2018

Set type: genes annotated to a Gene Ontology biological process

Genes (37):
Arv1, Baldspot, bond, bwa, CDase, Cerk, cert, CG1486, CG16904, CG17821, CG18609, CG30008, CG31141, CG31522, CG31523, CG33110, CG5326, CG6660, CG8534, CG9458, CG9459, Elo68alpha, Elo68beta, eloF, Elovl7,
ghi, Kdsr, lace, Mulk, nSMase, ORMDL, Sap-r, sit, Sk1, Sk2, SMSr, Sply
